Gene set: PMC2688755__F2
Species: Homo sapiens
Database: Harmonizome dataset PFOCR Pathway Figure Associations 2023
Description: Network of Conserved Damage Survival Pathways Revealed by a Genomic RNAi Screen (Pathway Figure Optical Character Recognition, )
Study: PMC2688755
Link: https://pfocr.wikipathways.org/figures/PMC2688755__F2.html
Set type: pathway

Genes (9):
- ATR (ATR checkpoint kinase)
- POLE (DNA polymerase epsilon, catalytic subunit)
- PCNA (proliferating cell nuclear antigen)
- TDG (thymine DNA glycosylase)
- ATM (ATM serine/threonine kinase)
- FANCD2 (FA complementation group D2)
- BRCA2 (BRCA2 DNA repair associated)
- RPS3 (ribosomal protein S3)
- FEN1 (flap structure-specific endonuclease 1)
